microRNA set: NIPSNAP3A
Species: Homo sapiens
Database: miEAA, NPInter mature

microRNAs (34):
- hsa-miR-1272
- hsa-miR-1279
- hsa-miR-205-3p
- hsa-miR-29b-1-5p
- hsa-miR-301a-3p
- hsa-miR-301b-3p
- hsa-miR-30b-3p
- hsa-miR-30c-1-3p
- hsa-miR-30c-2-3p
- hsa-miR-3122
- hsa-miR-3145-3p
- hsa-miR-3163
- hsa-miR-3175
- hsa-miR-3189-3p
- hsa-miR-3192-5p
- hsa-miR-330-3p
- hsa-miR-454-3p
- hsa-miR-455-3p
- hsa-miR-489-3p
- hsa-miR-494-3p
- hsa-miR-520d-3p
- hsa-miR-524-3p
- hsa-miR-548d-3p
- hsa-miR-548p
- hsa-miR-548t-5p
- hsa-miR-570-3p
- hsa-miR-573
- hsa-miR-576-3p
- hsa-miR-587
- hsa-miR-589-3p
- hsa-miR-607
- hsa-miR-635
- hsa-miR-769-3p
- hsa-miR-889-3p
